Organism: Mus musculus
Source: MSigDB 2026.2.Mm, GO molecular function

Members (1671):
Abl2, Rab44, Ficd, Nme2, Myh10, Mat2a, Upf1, Arl5c, Sucla2, Eif4a2, Epha1, Mapk12, Map3k7, Naip1, Hells, Trio, Camk2a, Map3k13, Npm1, Pex1, Dalrd3, Smc2, Pfkfb2, Btaf1, Atl3,
Myo1g, Rab21, Nme3, Rragc, Rasl10b, Sbk2, Rasef, Csnk2a1, Cad, Tuba4a, Cdk20, Gna15, Rala, Ksr2, Nos1, Ruvbl1, Abcb5, Gnl1, Cars1, Camk2b, Rhob, Efl1, Acss1, Abca13, Map3k3,
Pdk1, Atp1a3, Ciita, Camk2g, Gm5890, Gnai2, Sphk1, Pde6g, Ddx43, Uxs1, Dync1h1, Myo5a, Pnck, Cnbd2, Pola1, Slc19a1, Tars1, Dhx36, Atp2b2, Atp13a1, Rhou, Ttbk2, 1810024B03Rik, Abcd1, Pak4,
Cbr3, Hspa4l, Cdk11b, Nme1, Gm17949, Mcm8, Rfc1, Cct3, Aprt, Hsd17b8, Irak3, Atp4a, Rab39b, Rac1, Gimap9, Ddx39b, Map3k1, Map3k9, Mapk3, Rasd2, Vrk2, Tap2, Septin10, P2rx2, Dhx40,
Lrrk2, Mvk, Pkm, Dhx33, Chd7, Ldhb, Eif2s3x, Camk4, Dguok, Nlrp1a, Ndufv1, Ret, Atp13a3, Septin9, Hyou1, Cdc42, Sik3, Prps1l3, Tor4a, Pebp1, Ripk2, Kif5b, Fcsk, Glyr1, Jak2,
Blk, Mdh1, Clk4, Pim1, P2rx6, Itm2b, Ephb2, Myo1b, Ntrk1, Dcakd, Slc12a4, Septin4, Ctbp2, Dtymk, Elp1, Atp2b1, Cct4, Dicer1, Twnk, Abcc9, Tk2, Pank4, Bmpr1a, Gna11, Cdc42bpa,
Sult2a2, Acacb, Speg, Hspa5, Tdg, Grk3, Ddx46, Kif11, Myo3a, Sult2a6, Dpyd, Ddx24, Pan3, Atl1, Tuba1c, Ldha, Tgtp2, Smc3, Gpd1l, Rab33a, Dnajc27, Abcc1, Mlh1, Rraga, Cfap45,
Ddx23, Ddx31, Cdk6, Gbp4, Hsd11b2, Tubal3, Trex1, Grhpr, Eefsec, Cyb5r3, Abca14, Cilk1, Pip4k2b, Ddx52, Akr1b8, Cdk17, Fgr, Gm266, Tssk1, Hsd11b1, H1f4, Shprh, Rab8b, Atp9b, Anxa6,
Eif5b, Met, Stk38l, Qdpr, Sgk3, Hltf, Taok1, Tssk5, Map2k5, Rnd1, Mfn1, Eif2b2, Kif2b, Hsph1, Mok, Dnaja4, Abcc2, Map4k2, Hk1, Braf, Nod2, Myo1e, Abcb10, Ehd2, Top2a,
Map4k5, Hsp90ab1, Mfn2, Hacl1, Dyrk4, Noa1, Gtpbp2, Gck, Mylk3, Riok1, Acvr2a, Map2k7, Cdk8, Ddr2, Dnm3, Tgfbr1, Rab5c, Naip2, Cask, Cct6a, Eef2, Tie1, Erbb4, Trpv1, Rngtt,
Pi4k2a, Mtg1, Eif4a3l1, Ttf2, Nkiras1, Agap2, Hcn1, Aox2, Dhx29, Agap1, Caprin1, Ddx25, Rergl, Cct7, Dclk1, Idh2, Pak3, Hmgcr, Nmur2, Srpk3, Rad51, Kif23, Kif16b, Dnah14, Smarca2,
Gspt2, Oxsr1, Aldh2, Stk4, Alpk2, Hspa1l, Tgfbr2, Ikbkb, Ddx4, Rfc4, Jak3, Nras, Src, Pank2, Tnk1, Csnk1g2, Dnah10, Fgfr1, Rab27a, Hsp90b1, Rab3a, Pdik1l, Epha2, Dapk3, Arf1,
Lats2, Twf2, Fmo2, Gmps, Ddx39a, Gmds, Mast2, Abcc12, Prkce, Rab1a, Grk2, Septin2, Lrrk1, Msh6, Cdkl1, Cdkl2, Ddx51, Wnk3, Rrad, Pms2, Mlkl, Gpd1, Arl8b, Mark4, Nat10,
Stk39, Naip6, Sars1, Rnf112, Rab18, Cplane2, Mat1a, Abcf1, Kif20a, Tubb5, Smarca4, Abcd4, Bms1, Ak2, Tuba1a, Ryr1, Plk1, Swap70, Psmc2, Myh15, Naip5, Gnat3, Tcp1, Nnt, 9930111J21Rik1,
Gbp5, Adck1, Kif24, Hspa1b, Atp2b4, Me1, Srl, Aarsd1, Gnai1, Me3, Pif1, Spg7, Chtf18, Sar1a, Oxgr1, Kifc2, Vrk3, Tlk1, Cftr, Lonp1, Nlrc4, Atp2a2, Abcb1a, Rab28, Stk10,
Map2k4, Eif2ak4, Rad51c, Ddx21, Arl5b, Smc1a, Cdk1, Ulk1, Sult1c1, Tnni3k, Stk26, Csnk2a2, Myo10, Gnai3, Smc1b, Prkcg, Rab35, Map2k1, Iqca1l, Nlrp3, Cdkl5, Farsa, Tufm, Rhoa, Kif9,
Abca7, Atad2b, Hspe1, Hspa4, Csnk1e, Kif21a, Camk1g, Arf3, Hspe1-rs1, Vars2, Myo3b, Cars2, Gch1, Ptk6, Myh2, Mkks, Top2b, Nlrp1b, Mapk9, Chd3, Eif4g1, Gtpbp3, Arl11, Myo9a, Agap3,
Map4k1, Atad3a, Nek5, Plk3, Mthfsl, Eif4a3l2, Ddx54, Rhobtb1, Lck, Ercc2, Mthfd1, Septin12, Enpp1, Mapk4, Rapgef3, Melk, Aldh1a7, Nubpl, Coq8a, Cnga1, Csnk1d, Abcc3, Cdk13, Rac2, Lig1,
Nubp1, Nme7, Myo7a, Styk1, Kif14, Tubb1, Gnl2, Stkld1, Gfm1, Rab20, Kif5a, Rimkla, Syn2, Gbp2, Cdk14, Hsd17b10, Myo1h, Ak3, Epha4, Rapgefl1, Bmpr2, Orc1, Arf6, Raf1, Ppp5c,
Map3k11, Fkbp4, Prkd1, Psmc4, Aldh1a3, Stk33, Myo1d, Morc2b, Cdc42bpg, Aurka, Septin1, Flt3, Galk2, Rhoc, Ksr1, Tbk1, Chd2, Suclg1, Scyl2, Lyn, Fer, Atp2c2, Mthfr, Akap7, Ndor1,
Ddx59, Prkx, Srms, Ak5, Tpk1, Dmc1, Acvr1, Tnik, Nek1, Cct6b, Riok2, Cnnm2, Sgk2, Irgc, Abca1, Prkd2, Rars1, Gm4847, Arl5a, Pak6, Aldh5a1, Epha6, Fign, Jak1, Adh4,
Rab15, Abca2, Myo9b, Gm7356, Sik2, Yars1, Ddx5, Aox3, Abcf2, Gucy2g, Mapkapk5, Ppip5k1, Kifc5b, Rhobtb2, Ak1, Pkn1, Dnah8, Dnah7a, Kif13b, Pygl, Ddx27, Prkca, Prkag2, Pdgfra, Smok2b,
Rab34, P2rx5, Scyl3, Gm5431, Rars2, Hipk2, Popdc2, Renbp, Tor2a, Dnah17, Tubb4b, Prkch, Rbks, Gimap7, Rab3b, Tesk1, Brip1, Chd5, Plk5, Abcc5, Ddx28, Hars2, Ercc6l, Kif26b, Rab24,
Aurkc, Atp2a1, Rab39, Myh6, Prkg2, Wrnip1, Stk31, Tm7sf2, Rapgef2, Akt2, Mcm7, Pfkl, Wars2, Smok3b, Lmtk2, Ralb, Gnl3l, Afg3l2, Vcp, Polq, Pak5, Clpx, Obscn, Afg2b, Snrk,
Gnat2, Ehhadh, Dars1, Gm6882, Abcb8, Abca8a, Septin6, Msh2, Aars2, Rab31, Chd6, Pxk, Smok3c, Atp11a, Parp1, Myo5c, Ttk, Abcb1b, Phgdh, Ddx60, Eif2ak2, Tor1a, Hfm1, Dnm1l, Dclk3,
Tor1b, Parp14, Map3k8, Tubd1, Kif1a, Por, Rab17, Dhx35, Adss1, Galk1, Sar1b, Atp2c1, Bub1b, Pkn2, Ube4b, Prkci, Helz, Vars1, Ern1, Farsb, Kif2a, Ddx19b, Sik1, Abcg5, Ndufs2,
Gm4846, Cryz, Rab25, Chst15, Map3k14, Pank1, D1Pas1, 4921509C19Rik, Dck, Abca12, Ak4, Diras1, Prpf4b, Arl4a, Gclc, Kif19a, Hadha, Rad54l, Ddx20, Hkdc1, Lmtk3, Erbb2, Hras, Nuak1, Clk3,
Psmc5, Chd1l, Trip13, Rnd2, Kif5c, Mylk4, Trit1, Map3k15, Acaca, Atp2b3, Hspd1, Aifm1, Tgtp1, Rab7, Eif2b1, Ddx50, Sult2a8, Rhod, Stk40, Abcg2, Tuba1b, Ucp1, Bbs10, Pkmyt1, Fgfr3,
Tlk2, Nrbp2, Rnd3, Myh8, Abca3, Musk, Sirt2, Cracr2a, Kif15, Glud1, Dld, P2rx4, Srprb, Prkcz, Rab6a, Ulk2, Trib3, Dnm2, Atp5f1b, Yars2, Ror2, Abcb11, Rab5a, Cdc123, Uba2,
Eif4a3, Sult2a5, Myo1c, Dus2, Rasl12, Wars1, Arhgap33os, Abcf3, Pkdcc, Trp53rkb, Rfc2, Stard9, Pank3, Pink1, Ugdh, Khk, Prkacb, Hspa13, N4bp2, Rps6kc1, Prkag1, Mast1, Ruvbl2, Atad2, Mcm6,
Tkfc, Dapk2, Recql4, Twf1, Afg3l1, Gak, Yme1l1, Rimklb, Katnal2, Prkag3, Ran, Atad5, Dnah11, Prkcq, Sirt3, Rnasel, Ulk4, Eras, Hcar2, Rasl11a, Tgm2, Nvl, Gucy2f, Igf1r, Kif18b,
Aldh1a1, Rtel1, Chordc1, Gfm2, Ddx49, Tubb4a, Bmx, Hspa14, Tubg1, Nars2, Axl, Araf, Ascc3, Tesk2, Kif28, Mapk10, P2rx7, Abcg3, Rps6kl1, Fmo4, Mapk14, Cerkl, Tnk2, Ifih1, Myo18b,
Rhog, Ephb6, Gart, Rhot2, Eprs1, Rskr, Myo16, Dhx8, Prkd3, Camk1, Rab30, Oas3, Rab19, Sult2a4, Fignl2, Hspa1a, Lats1, Arl13a, Txk, Mapkapk3, Drg2, Clp1, Hars1, Smarcal1, Amhr2,
Adss2, Dnaja3, Kif7, Pim3, Mccc1, Papola, Zap70, Guk1, Dnah1, Oas2, Iigp1c, Chka, Cct2, Gtpbp4, Frk, Gtpbp6, Bdh2, Arl16, Pdgfrb, Sirt1, Popdc1, Lig3, Nek7, Kif19b, Kif4,
Hspa8, Tex14, Prkg1, Ddx11, Rab3c, Psmc3, Gnaq, Tec, Rab40c, Ctbp1, Mtrex, Lars2, Rab7b, Ripk4, Pcx, Arf4, Itpr1, Map3k20, Gapdh, Itm2c, Nars1, Rheb, Chd4, Camkk1, Hck,
Tubb6, Btk, Abcc4, Nkiras2, Gvin1, Tars2, Tap1, Mos, Epha5, Eif2ak1, Rab36, Atp8a2, Rock2, Rab37, Abcb9, Bckdk, Atp5f1a, Bmpr1b, Srp54a, Psmc6, Mcm4, Gnao1, Cct5, St13, Septin14,
Bub1, Hsp90aa1, Chd8, Hsd17b1, Wnk2, P2ry4, Ep400, Gars1, Prkar2b, Kit, Mtrr, Myo1f, Nos2, Prkaa2, Arl4c, Abca16, Abca5, Lbr, Stradb, Rab22a, Stk24, Stk32a, Mark1, Cdk19, Ntrk3,
Prkar1a, Ift27, Dyrk3, Dstyk, Stk35, Ripk1, Ahcy, Stk3, Drg1, Dnm1, Prps2, Gm7358, Mrgpra1, Insrr, Nubp2, Pde4b, Phkg1, Cdk18, Atp7a, Arl3, Mtif2, Myh11, Ulk3, Dhx38, Abcb6,
Mief1, Syn1, Myo1a, Myo15a, Rab5b, Runx3, Cngb3, Pygm, Prkaa1, Rab27b, Taok2, Pmvk, Mapk13, Rhof, Ak6, Gm12185, Psmc1, Hunk, Rras, Pbk, Aox4, Snrnp200, Mfhas1, Gm4922, Tube1,
Camkv, Dmpk, Pskh1, Kcnj11, Clk2, Nav3, Trim23, Arl4d, Dnah5, Sirt7, Srr, Rab33b, Srpra, Abcc6, Skic2, Dhx57, Pde6h, Limk2, Stk17b, Glul, Septin8, Stk32b, Atl2, Aox1, Mknk2,
Nadsyn1, Gimap1, Rab29, Arhgap35, Kcnj1, Lars1, Pkn3, Uck2, Tek, Akr1b10, Trpm7, Pfkfb1, Rasl2-9, Pfkp, Npr2, Hipk4, Atp11b, Ide, Mst1r, Dnah9, Rab12, Arl2, Srd5a1, Pde4d, Idh1,
Kdr, Atp8b4, Nlk, Mars1, Katna1, Prkar2a, Myh14, Ros1, Dync2h1, Septin3, Kif21b, Pak2, Rap2a, Blm, Ears2, Fars2, Arl14, Kif26a, Myh3, Abca8b, Nek10, Cct8, Ak8, P2rx3, Map2k3,
Ddx6, Nlrp2, Arl10, Fpgs, Limk1, Rock1, Crym, Gbp10, Spast, Rad54b, Gimd1, Atp6v1b2, Gnal, Rapgef4, Popdc3, Ehd3, Fes, Gmppb, Alpk3, Clk1, Rhoh, Kras, Actc1, Supv3l1, Hk2,
Rab14, Ddx17, Map3k2, Ddr1, Map3k12, Csnk1g1, Vrk1, Me2, Rabl3, Dhcr7, 1700009N14Rik, Thg1l, Prps1, Septin11, Map2k2, Epha7, Akr1c21, Ehd1, Gsk3b, Gbp8, Atp12a, Msh3, Eif2s3y, Cit, Ndufa13,
Akt1, Cdc7, Ddx55, Eif2ak3, Itpk1, Trpm6, Cdk2, Adh7, Fmo1, Kif3c, Rab32, Irgm2, Rad51b, Mcmdc2, Atp1a2, Slk, Kif2c, Cbr4, Carns1, Gsk3a, Sirt4, Gapdhrt, 4930544G11Rik, Kars1, Hadh,
Pms1, Tuba8, Arl15, Ddx19a, Rhebl1, Runx1, Cngb1, Rps6ka1, Stk25, Hspa2, Camk2d, Gucy2c, Rem1, Ercc6, Tssk3, Dhx34, Kcnj8, Grk1, Dnah3, Hipk3, Gbp3, Map4k3, Abce1, Zranb3, Rab4b,
Abca17, Sirt5, Cybb, Nek4, Kalrn, Pgk1, Flt1, Kif1c, Nt5c2, Rit2, Plk4, Irak2, Ola1, Atp2a3, Pfkfb4, Sult1a1, Cdkl3, Scyl1, Camk1d, Tyro3, Atp9a, Tubb2a, Strada, Ifi47, Gbp6,
Hipk1, G6pd2, Aars1, Htatip2, Atp10b, Cryl1, Kif27, Mthfs, Syn3, Rps6ka2, Rictor, Rab11a, Map4k4, Ptk2b, Pdk2, Sting1, Top1, Insr, Kifc1, Eef2k, Morc2a, Pde4a, Igtp, Atp8b1, Mars2,
Epha8, Eef1a2, Mtpap, Map3k21, Mylk, Mcm3, Ern2, Mapk1, Abl1, Gna14, Papss2, Ttn, Pde10a, Pask, Prkaca, Irak1, Stk16, Atp13a2, Rab38, Ippk, Rfc5, Mras, Opa1, Arf2, Cdk15,
Gnas, Atp1a1, Erbb3, Aak1, Xrcc2, Acot12, Idh3b, Guf1, Rab42, Acvr2b, Kif18a, Pfkfb3, Egfr, Srpk2, Aatk, Mertk, Wee1, G6pdx, Rab40b, Abca4, Abcc10, Phkg2, Ttbk1, Ddx41, Nrk,
Pikfyve, Rap1b, Iars1, Dnah6, Mast3, Ucp2, Cnga4, Dhx15, Myh4, Myh1, Ddx10, Haspin, Ust, Rab9, Ikbke, Rit1, Pde11a, Hpgd, Duox1, Aldh9a1, Clpb, Cct8l1, Mdn1, Ankk1, Ythdc2,
Map3k19, Fbh1, Mak, P2ry1, Rad51d, Nek8, Flt4, Myo15b, Iigp1, Rps6ka5, Ddx42, Rps6ka3, Hibadh, Mapkapk2, Diras2, Gucy2d, Stk38, Eef1a1, Ercc6l2, Rragd, Mcm2, Dnah12, Cat, Cmpk1, Map2k6,
Map3k4, Pfkm, Abca9, Gnaz, Decr1, Dnah7c, Tyk2, Pgk2, Tssk4, Rab1b, Nek11, Myh13, Sgk1, Gimap3, Rab43, Apaf1, Tor3a, Csnk1a1, Stk32c, Mknk1, Epha3, Gbp9, Alk, Sirt6, Lig4,
Trpm4, Lonp2, Kif3b, Map3k5, Gm5157, Fbp1, Pde1c, Rps6kb2, Abca15, Cdkl4, Abcg8, Ehd4, Dhx9, Rab11b, Yes1, Dync1li1, Csf1r, Rabl6, Rhoj, Gspt1, Rab4a, Atp10a, Ephb1, Pde5a, Rrm1,
Gem, Chek2, Hbs1l, Kdsr, Pdpk1, Pim2, Mink1, Tubb3, Gnl3, Cdk4, Kif3a, Wee2, Kcnab1, Mark2, Atp8a1, Rab26, Sbk1, Brsk1, Xrcc3, Ltk, Acvr1c, Cdk10, Itpr3, Uckl1, Tk1,
Mmaa, Get3, Smarca5, Mpped2, Aspdh, Cnga2, Sbk3, Rap2b, Atp6v1a, Ercc3, Dapk1, Septin5, Rps6ka6, Myo18a, Cdk5, Ddx3x, Mastl, Abcg4, Arl8a, Gtpbp10, Pdk3, Abcd3, Hspa9, Aldh18a1, Abcb4,
Rasl10a, Vps4a, Rab9b, Gimap4, Pdxk, Rab23, Hnrnpu, Idh3a, Tubg2, Kif22, Dhx37, Fignl1, Arl13b, Smarca1, Mast4, Chek1, Ttll9, Ptk2, Vps4b, Fgfr4, Bcs1l, Ephb3, Rab6b, Gm45837, Riok3,
Nos3, Dnah7b, Tssk2, Fyn, Rasd1, Dyrk1b, Kifc3, Uhmk1, Abcc8, Mlh3, Dhfr, F830016B08Rik, Srp54c, Uck1, Fmo3, Pak1, Dhx30, Rabl2, Afg1l, Gtpbp1, Mapk7, Smc4, Runx2, Epha10, Iqca1,
Gapdhrt2, Ilk, Grk4, Iars2, Pdk4, Gimap5, Ak7, Smarcad1, Rab2b, P2ry2, Gnat1, Atp13a5, Myo19, Suclg2, Nudt6, Smok3a, Gucy2e, Map3k10, Atp6v1b1, Fgfr2, Gapdhs, Srpk1, Nek3, Acvrl1, Ighmbp2,
Rab13, Dnhd1, Ddx18, Myh7b, Coasy, Rhobtb3, Ptpa, Grk6, Gm6176, Rhoq, Smchd1, Bbs12, Pgd, Helq, Ddx56, Csk, Pex6, Chuk, Kif6, Aurkb, Dnaja1, Nek9, Rhov, Irgm1, Gna13,
Mark3, Lsg1, Syk, Nim1k, Recql5, Map3k6, Rab8a, Rhot1, Cps1, Abcd2, Kif13a, Acvr1b, Mcm5, Ripk3, Matk, Recql, Akt3, Mylk2, Ino80, Taok3, Gtpbp8, Rac3, Nek2, Arl9, Mapk8,
Tars3, Atrx, Fmo9, Dyrk1a, Atad1, Ddx1, Msh5, Abcb7, Camkk2, P2rx1, Dnaja2, Srcap, Eral1, Rem2, Pck1, Cdc42bpb, Rab3d, Mtg2, Cdk9, Rad54l2, Nsf, Cdk7, Gbp7, Sult2a3, Pomk,
Afg2a, Sephs1, Katnal1, Fmo6, Trap1, Ephb4, Msh4, Pars2, Dhx16, Gbp2b, Sord, Samhd1, Hk3, Ak9, Rragb, Cnga3, Itk, Mapk15, Dars2, Chd9, Rras2, Plk2, Irak4, Kif17, Atp8b2,
Atp1a4, Rigi, Rab2a, Mcm9, Wnk1, Tdrd9, Stk11, Arf5, Fmo5, Ntrk2, Cdk16, Rap2c, Eftud2, Vwa8, Arfrp1, Hsd3b1, Smok2a, Rps6kb1, Npr1, Tubb2b, Grk5, Cdk12, Slc22a5, Gimap6, Dclk2,
Brsk2, Nek6, Mthfd1l, Rap1a, Septin7, Myo5b, Sars2, Bmp2k, Ppip5k2, Atp13a4, Myo7b, Eif4a1, Pck2, Myh9, Gsr, Fancm, Gna12, Dyrk2, Gm7168, Atp8b5, Abca6, Mapk6, Stk36, Wnk4, H6pd,
Myh7, Pik3r4, Miox, Arl6, Atp8b3, Arl1, Rasl11b, Atp11c, Csnk1g3, Pcca, Abcg1, Spo11, Qars1, Prkar1b, Chd1, Dhx58, Tdrd12, Papss1, Mapk11, Atp7b, Urgcp, Dnah2, Rps6ka4, Sult2a7, Sephs2,
Ass1, Idh3g, Myo6, Tssk6, Gm4841, Nuak2, Rab10, Cenpe, Kif1b, Alpk1, Rerg, Sult2a1, Wrn, Prkcd, Prkcb, Ddx3y, Kif20b, Gss, Gimap8, Ddx47, Kif12

Gene set: GOMF_PURINE_NUCLEOTIDE_BINDING
purine nucleotide binding
Exact source: GO:0017076
